Organism: Homo sapiens
Source: Harmonizome dataset HMDB Metabolites of Enzymes
Set type: metabolite
Association: protein-metabolite associations by manual literature curation
Measurement: association by literature curation

Genes (34):
- PNPLA4 (patatin like domain 4, phospholipase and triacylglycerol lipase)
- CEL (carboxyl ester lipase)
- LIPF (lipase F, gastric type)
- CPT1A (carnitine palmitoyltransferase 1A)
- APOA5 (apolipoprotein A5)
- DGAT1 (diacylglycerol O-acyltransferase 1)
- APOC3 (apolipoprotein C3)
- PNLIP (pancreatic lipase)
- MTTP (microsomal triglyceride transfer protein)
- PNLIPRP2 (pancreatic lipase related protein 2 (gene/pseudogene))
- LIPC (lipase C, hepatic type)
- MOGAT1 (monoacylglycerol O-acyltransferase 1)
- APOB (apolipoprotein B)
- CPT2 (carnitine palmitoyltransferase 2)
- MOGAT2 (monoacylglycerol O-acyltransferase 2)
- DGAT2 (diacylglycerol O-acyltransferase 2)
- LIPE (lipase E, hormone sensitive type)
- LPL (lipoprotein lipase)
- LIPG (lipase G, endothelial type)
- MGLL (monoglyceride lipase)
- P4HB (prolyl 4-hydroxylase subunit beta)
- MOGAT3 (monoacylglycerol O-acyltransferase 3)
- APOA4 (apolipoprotein A4)
- APOA1 (apolipoprotein A1)
- LIPA (lipase A, lysosomal acid type)
- PLB1 (phospholipase B1)
- SLC27A1 (solute carrier family 27 member 1)
- CETP (cholesteryl ester transfer protein)
- CES1 (carboxylesterase 1)
- CD36 (CD36 molecule (CD36 blood group))
- CPT1B (carnitine palmitoyltransferase 1B)
- PNLIPRP1 (pancreatic lipase related protein 1)
- APOE (apolipoprotein E)
- PNPLA3 (patatin like domain 3, 1-acylglycerol-3-phosphate O-acyltransferase)

Gene set: TG(20:4(5Z,8Z,11Z,14Z)/20:3n6/20:5(5Z,8Z,11Z,14Z,17Z))
Link: http://www.hmdb.ca/metabolites/HMDB54217
